Organism: Mus musculus
Source: Mouse Genome Informatics, Mammalian Phenotype annotations of single-gene genotypes

Genes whose perturbation gives this phenotype (17):
- Cacng2 (calcium channel, voltage-dependent, gamma subunit 2): Cacng2<em1Tern>/Cacng2<em1Tern> PMID:32697982
- Cadps (Ca2+-dependent secretion activator): Cadps<tm1Bros>/Cadps<tm1Bros> PMID:18022372
- Cd44 (CD44 antigen): Cd44<tm1Mak>/Cd44<tm1Mak> PMID:17923692
- Cdh2 (cadherin 2): Cdh2<em1Obir>/Cdh2<em1Obir> PMID:34702855
- Clstn3 (calsyntenin 3): Clstn3<tm1.1Amcr>/Clstn3<tm1.1Amcr> PMID:24094106
- Cplx1 (complexin 1): Cplx1<tm2Bros>/Cplx1<tm2Bros> PMID:19553439
- Cyfip2 (cytoplasmic FMR1 interacting protein 2): Cyfip2<M1N>/Cyfip2<M1N> PMID:24357318
- Dact1 (dishevelled-binding antagonist of beta-catenin 1): Dact1<tm1.1Bnrc>/Dact1<tm1.1Bnrc> PMID:20335472
- Del(16Dgcr2-Hira)3Aam: Del(16Dgcr2-Hira)3Aam/+ PMID:18836441
- Fgf22 (fibroblast growth factor 22): Fgf22<tm1Dgen>/Fgf22<tm1Dgen> PMID:20505669
- Jade2 (jade family PHD finger 2): Jade2<em1Cya>/Jade2<em1Cya> PMID:36008159
- Kalrn (kalirin, RhoGEF kinase): Kalrn<tm1Ppen>/Kalrn<tm1Ppen> PMID:19625617
- Kctd13 (potassium channel tetramerisation domain containing 13): Kctd13<tm1.1(KOMP)Vlcg>/Kctd13<+> PMID:29088697
- Lrfn2 (leucine rich repeat and fibronectin type III domain containing 2): Lrfn2<tm1.1Jaru>/Lrfn2<tm1.1Jaru> PMID:28604739
- Mecp2 (methyl CpG binding protein 2): Mecp2<tm1.1Bird>/Y PMID:17920015
- Slc17a6 (solute carrier family 17 (sodium-dependent inorganic phosphate cotransporter), member 6): Slc17a6<tm1Lex>/Slc17a6<tm1Lex> PMID:17108179
- Slc17a7 (solute carrier family 17 (sodium-dependent inorganic phosphate cotransporter), member 7): Slc17a7<tm1Edw>/Slc17a7<tm1Edw> PMID:15118123

Phenotype: decreased miniature excitatory postsynaptic current frequency
decrease in the number of occurrences of miniature excitatory postsynaptic currents per unit time
Identifier: MP:0014376
Synonyms: reduced mEPSC frequency; reduced miniature excitatory post-synaptic current frequency
Parent terms: is a abnormal miniature excitatory postsynaptic current frequency
